# Intrahepatic cholestasis with episodic jaundice

Organism: Homo sapiens
Source: Human Phenotype Ontology gene annotations

Genes with this phenotype in their diseases (2):
- ASAH1 (N-acylsphingosine amidohydrolase 1): Farber disease (ORPHA:333, very rare)
- ATP8B1 (ATPase phospholipid transporting 8B1): benign recurrent intrahepatic cholestasis 1 (OMIM:243300); progressive familial intrahepatic cholestasis type 1 (OMIM:211600)

Identifier: HP:0006575
Parent terms: is a Intrahepatic cholestasis
